Curling Ulcer
Homo sapiens, Harmonizome dataset DisGeNET Gene-Disease Associations

Link: https://www.disgenet.org/browser/0/1/0/C0010474
Set type: disease
Association: gene-disease associations curated from genetic association studies
Measurement: genetic association by data aggregation from genome-wide association and other genetic association studies

Genes (12):
- CFTR (CF transmembrane conductance regulator)
- PLA2G4A (phospholipase A2 group IVA)
- SLC11A2 (solute carrier family 11 member 2)
- PTGS2 (prostaglandin-endoperoxide synthase 2)
- ABO (ABO, alpha 1-3-N-acetylgalactosaminyltransferase and alpha 1-3-galactosyltransferase)
- TGFB1 (transforming growth factor beta 1)
- VEGFA (vascular endothelial growth factor A)
- NOS2 (nitric oxide synthase 2)
- PSCA (prostate stem cell antigen)
- STAT3 (signal transducer and activator of transcription 3)
- TFRC (transferrin receptor)
- ACO1 (aconitase 1)
